# NAD+ poly-ADP-ribosyltransferase activity

Organism: Sus scrofa
Source: Gene Ontology annotations
Aspect: molecular function
Evidence codes: IBA biological aspect of ancestor; IEA electronic annotation

Catalysis of the reaction: NAD+ + (ADP-D-ribosyl)(n)-acceptor = nicotinamide + (ADP-D-ribosyl)(n+1)-acceptor.

Genes annotated directly (3):
- ART1 (ADP-ribosyltransferase 1): enables, IBA; IEA
- ART5 (ADP-ribosyltransferase 5): enables, IBA
- SIRT4 (sirtuin 4): enables, IBA; IEA

Genes annotated directly: enables, IEA (7):
ANKS6, PARP11, PKM, SIRT2, TNKS, TNKS2, ZC3HAV1

Genes annotated directly: enables, IEA; IBA (11):
PARP1, PARP12, PARP14, PARP15, PARP16, PARP2, PARP3, PARP4, PARP8, PARP9, TIPARP

Identifier: GO:0003950
Synonyms: NAD ADP-ribosyltransferase activity
Parent terms: is a pentosyltransferase activity
